GO term: negative regulation of synapse maturation
Species: Canis lupus familiaris
Database: Gene Ontology annotations
Description: Any process that stops, prevents or reduces the frequency, rate or extent of synapse maturation.
Identifier: GO:2000297
Synonyms: negative regulation of synaptic maturation
Parent terms: is a negative regulation of developmental process; is a regulation of synapse maturation; is a negative regulation of synapse organization
Regulates: negatively regulates synapse maturation
Aspect: biological process
Evidence codes: IEA electronic annotation

Genes annotated directly (2):
- NEUROD2 (neuronal differentiation 2): involved in, IEA
- ARHGEF15 (Rho guanine nucleotide exchange factor 15): involved in, IEA
